# LYL1 (LYL1 basic helix-loop-helix family member) (part 2 of 5)

Organism: Homo sapiens
Source: GTRD 20.06
Method: at least one ChIP-seq meta-cluster of the factor in the promoter, -1000 to +100 bp from the transcription start site

Bound genes, continued:
CYBRD1 CYCS CYFIP1 CYFIP2 CYGB CYLD-AS2 CYP11A1 CYP19A1 CYP20A1 CYP24A1 CYP26A1 CYP26B1 CYP27B1 CYP27C1 CYP2B6 CYP2E1 CYP2F1 CYP2R1 CYP2U1-AS1 CYP2W1 CYP39A1 CYP3A51P CYP46A1 CYP4F3 CYP4V2
CYP51A1 CYP51A1-AS1 CYREN CYRIB CYTH1 CYTH2 CYTH4 CYTIP CYTL1 CYTOR CZIB CZIB-DT D2HGDH DAAM1 DAB1 DAB2 DAB2IP DACH1 DACT3 DACT3-AS1 DAD1 DAG1 DAGLA DAGLB DALRD3
DANCR DAND5 DAP DAP-DT DAP3 DAPK1 DARS1 DARS1-AS1 DAXX DAZAP1 DBI DBN1 DBNDD1 DBNL DBP DBR1 DCAF11 DCAF12 DCAF13 DCAF15 DCAF17 DCAF4 DCAF4L1 DCAF7 DCAF8
DCAKD DCBLD1 DCBLD2 DCDC2 DCDC2B DCHS2 DCLK2 DCLRE1A DCLRE1C DCP1A DCP1B DCP2 DCSTAMP DCTD DCTN1 DCTN2 DCTN4 DCTN5 DCTN6 DCTN6-DT DCTPP1 DCUN1D2 DCUN1D3 DCUN1D4 DCUN1D5
DDA1 DDAH1 DDB1 DDB2 DDC DDHD1 DDHD1-DT DDHD2 DDIAS DDIT3 DDIT4 DDOST DDR1 DDX1 DDX18 DDX19B DDX23 DDX24 DDX27 DDX31 DDX39B DDX39B-AS1 DDX3X DDX4 DDX41
DDX42 DDX46 DDX47 DDX5 DDX50 DDX51 DDX55 DDX56 DDX6 DDX60L DEAF1 DEDD2 DEF6 DEF8 DEFA7P DEFB1 DEFB119 DEFB126 DEFB128 DEFB130C DEFB130D DEFB132 DEGS1 DEK DELE1
DEMA1 DENND10 DENND11 DENND1B DENND1C DENND2A DENND2B DENND2C DENND2D DENND3 DENND3-AS1 DENND4A DENND4B DENND4C DENND5A DENND5B DENND5B-AS1 DENND6A DENND6A-DT DENR DEPDC1 DEPDC1B DEPDC4 DEPDC5 DEPDC7
DERL2 DESI1 DESI2 DET1 DFFB DGAT2 DGAT2-DT DGAT2L7P DGCR6L DGCR8 DGKA DGKD DGKE DGKG DGKH DGKQ DGKZ DGLUCY DGUOK DHCR24 DHDDS DHFR DHFR2 DHH-AS1 DHODH
DHPS DHRS1 DHRS11 DHRS12 DHRS13 DHRS3 DHRS4 DHRS4-AS1 DHRS4L1 DHRS7 DHRS9 DHTKD1 DHX15 DHX30 DHX32 DHX34 DHX36 DHX37 DHX40 DHX57 DHX8 DIAPH1 DIAPH1-AS1 DIAPH2 DIAPH3
DICER1 DICER1-AS1 DIMT1P1 DIP2A DIP2B DIP2C DIPK1A DIPK2A DIS3 DIS3L DIS3L-AS1 DIS3L2 DISC1 DISP3 DIXDC1 DKK1 DKK2 DLAT DLC1 DLEC1 DLEU1-AS1 DLEU2 DLG2 DLGAP1-AS3 DLGAP1-AS6
DLGAP2 DLGAP4 DLGAP4-AS1 DLGAP5 DLL1 DLL3 DLST DLX1 DLX2 DLX2-DT DLX4 DMAC2 DMAP1 DMGDH DMTF1 DMTF1-AS1 DMWD DMXL2 DNA2 DNAAF10 DNAAF19 DNAAF2 DNAAF3 DNAAF4 DNAAF4-CCPG1
DNAH11 DNAH12 DNAH14 DNAH2 DNAH6 DNAH7 DNAI4 DNAI7 DNAJA1 DNAJA3 DNAJB1 DNAJB11 DNAJB12 DNAJB13 DNAJB14 DNAJB2 DNAJB5 DNAJB5-DT DNAJB6 DNAJB9 DNAJC1 DNAJC10 DNAJC11 DNAJC13 DNAJC14
DNAJC18 DNAJC19 DNAJC19P2 DNAJC2 DNAJC25 DNAJC25-GNG10 DNAJC28 DNAJC3 DNAJC3-DT DNAJC7 DNAJC8 DNAJC9-AS1 DNAL1 DNASE1 DNASE1L1 DNASE2 DNLZ DNM1 DNM1L DNM2 DNM3 DNMT1 DNMT3A DNTTIP2 DOCK1
DOCK10 DOCK11 DOCK2 DOCK3 DOCK4 DOCK7 DOCK7-DT DOCK8 DOCK9 DOHH DOK1 DOK2 DOK3 DOK4 DOK6 DOLPP1 DONSON DORIP1 DPAGT1 DPEP1 DPEP2 DPF1 DPF2 DPF3 DPH1
DPH2 DPH3 DPH5 DPH6 DPH7 DPM1 DPM2 DPP3 DPP4 DPP7 DPP8 DPP9 DPPA4P2 DPY19L1 DPY19L2 DPY19L2P1 DPY19L2P3 DPY19L3 DPY19L3-DT DPY19L4 DPY30 DPYD DPYS DPYSL2 DR1
DRAM1 DRAM2 DRAP1 DRC10 DRC12 DRC2 DRC3 DRC4 DRC8 DRC9 DRG1 DRG2 DROSHA DSCC1 DSCR10 DSE DSG1 DSG2 DSP-AS1 DST DSTYK DTD1 DTHD1 DTL DTNA
DTNB DTWD1 DTWD2 DTX3L DTX4 DUS1L DUS2 DUSP10 DUSP11 DUSP12 DUSP14 DUSP16 DUSP18 DUSP19 DUSP2 DUSP22 DUSP23 DUSP28 DUSP3 DUSP4 DUSP5 DUSP6 DUT DUTP7 DUX4L16
DUX4L37 DVL3 DYM-AS1 DYNC1I2 DYNC1LI1 DYNC1LI2 DYNC1LI2-DT DYNC2H1 DYNC2I1 DYNC2I2 DYNLL1 DYNLRB1 DYNLT2 DYNLT5 DYRK1A DYRK2 DYRK3 DYRK3-AS1 DYRK4 DYSF DZIP1L E2F2 E2F3 E2F3-IT1 E2F4
E2F6 E2F7 E2F8 E4F1 EAF1 EAF2 EARS2 EBAG9 EBAG9P1 EBF3 EBF4 EBI3 EBLN3P EBNA1BP2 EBPL ECD ECE1 ECHDC1 ECHS1 ECI1 ECI2 ECI2-DT ECM1 ECPAS ECRG4
ECSCR ECSIT ECT2 EDAR EDC3 EDC4 EDDM13 EDEM1 EDEM2 EDEM3 EDIL3 EDIL3-DT EDNRA EEA1 EED EEF1A1 EEF1AKMT2 EEF1AKMT3 EEF1B2 EEF1D EEF1DP7 EEF1G EEIG2 EFCAB11 EFCAB13
EFCAB14 EFCAB5 EFCAB7 EFEMP2 EFHB EFHC1 EFL1 EFNA1 EFNA3 EFNA5 EFTUD2 EGF EGFL7 EGFLAM-AS4 EGILA EGLN1 EGLN2 EGLN3 EGOT EGR1 EGR2 EGR3 EHBP1 EHBP1L1 EHD1
EHD3 EHF EHHADH EHMT1 EHMT2 EID1 EID2B EIF1AD EIF2A EIF2AK1 EIF2AK3 EIF2AK3-DT EIF2AK4 EIF2B1 EIF2B2 EIF2B3 EIF2B5 EIF2D EIF2S1 EIF2S2 EIF3D EIF3E EIF3F EIF3H EIF3J
EIF3J-DT EIF3K EIF3L EIF3M EIF4A1 EIF4A1P12 EIF4A2 EIF4E EIF4E2 EIF4E3 EIF4EBP2 EIF4ENIF1 EIF4G1 EIF4G2 EIF4G3 EIF5 EIF5A EIF5A2 EIF5B EIPR1 ELAC1 ELANE ELAPOR1 ELAPOR2 ELAVL1
ELAVL4 ELF1 ELF2 ELFN1-AS1 ELK1 ELK3 ELL ELL2 ELL3 ELMO1 ELMO2 ELMOD1 ELMOD2 ELMOD3 ELN ELN-AS1 ELOA ELOA-AS1 ELOB ELOC ELOF1 ELOVL1 ELOVL3 ELOVL6 ELOVL7
ELP1 ELP2 ELP3 EMB EMC1 EMC1-AS1 EMC3 EMC4 EMC8 EMC9 EMD EME1 EMG1 EMG1-1 EMILIN2 EML1 EML2 EML6 EMP1 EMP3 EMSY-DT ENC1 ENDOU ENDOV ENG
ENGASE ENHO ENKUR ENO1 ENO1-AS1 ENO3 ENOPH1 ENOSF1 ENOX1 ENPP2 ENPP3 ENSA ENSG00000004866 ENSG00000063587 ENSG00000103472 ENSG00000105694 ENSG00000105793 ENSG00000106540 ENSG00000111780 ENSG00000111850 ENSG00000112541 ENSG00000115239 ENSG00000115934 ENSG00000116957 ENSG00000120341
ENSG00000120709 ENSG00000122043 ENSG00000122872 ENSG00000124224 ENSG00000124593 ENSG00000125695 ENSG00000133808 ENSG00000133961 ENSG00000136315 ENSG00000137843 ENSG00000139323 ENSG00000141858 ENSG00000142539 ENSG00000145979 ENSG00000148362 ENSG00000150076 ENSG00000150526 ENSG00000151067 ENSG00000151327 ENSG00000156273 ENSG00000158169 ENSG00000159216 ENSG00000159239 ENSG00000159712 ENSG00000163156
ENSG00000164053 ENSG00000165121 ENSG00000166272 ENSG00000167459 ENSG00000167774 ENSG00000167807 ENSG00000168852 ENSG00000169084 ENSG00000170919 ENSG00000171570 ENSG00000174715 ENSG00000174840 ENSG00000174912 ENSG00000175779 ENSG00000175841 ENSG00000176124 ENSG00000176222 ENSG00000176659 ENSG00000176700 ENSG00000176752 ENSG00000176933 ENSG00000177337 ENSG00000178636 ENSG00000178660 ENSG00000178882
ENSG00000179038 ENSG00000179082 ENSG00000181135 ENSG00000181222 ENSG00000182057 ENSG00000182621 ENSG00000183055 ENSG00000183308 ENSG00000184220 ENSG00000184414 ENSG00000184523 ENSG00000186047 ENSG00000186184 ENSG00000186301 ENSG00000186448 ENSG00000186743 ENSG00000186854 ENSG00000187695 ENSG00000187999 ENSG00000188002 ENSG00000188185 ENSG00000188223 ENSG00000188365 ENSG00000188459 ENSG00000188850
ENSG00000196096 ENSG00000196295 ENSG00000196605 ENSG00000196741 ENSG00000196826 ENSG00000197099 ENSG00000197182 ENSG00000197536 ENSG00000197912 ENSG00000197943 ENSG00000198106 ENSG00000198923 ENSG00000198948 ENSG00000201384 ENSG00000202216 ENSG00000202360 ENSG00000203435 ENSG00000203441 ENSG00000203497 ENSG00000203546 ENSG00000203709 ENSG00000203761 ENSG00000204003 ENSG00000204584 ENSG00000204872
ENSG00000205361 ENSG00000205622 ENSG00000206417 ENSG00000206702 ENSG00000212127 ENSG00000212978 ENSG00000213016 ENSG00000213060 ENSG00000213076 ENSG00000213118 ENSG00000213126 ENSG00000213148 ENSG00000213160 ENSG00000213172 ENSG00000213590 ENSG00000213601 ENSG00000213703 ENSG00000213877 ENSG00000213888 ENSG00000213904 ENSG00000213962 ENSG00000214121 ENSG00000214132 ENSG00000214145 ENSG00000214264
ENSG00000214347 ENSG00000214369 ENSG00000214429 ENSG00000214533 ENSG00000214646 ENSG00000214759 ENSG00000214796 ENSG00000214821 ENSG00000214900 ENSG00000214904 ENSG00000215067 ENSG00000215105 ENSG00000215154 ENSG00000215158 ENSG00000215165 ENSG00000215440 ENSG00000215447 ENSG00000215464 ENSG00000215878 ENSG00000216439 ENSG00000216775 ENSG00000217488 ENSG00000217527 ENSG00000217566 ENSG00000217746
ENSG00000217769 ENSG00000217786 ENSG00000217801 ENSG00000217862 ENSG00000218175 ENSG00000218980 ENSG00000219273 ENSG00000219298 ENSG00000219375 ENSG00000219891 ENSG00000220240 ENSG00000220585 ENSG00000220734 ENSG00000220745 ENSG00000220804 ENSG00000221031 ENSG00000221990 ENSG00000222174 ENSG00000222693 ENSG00000223117 ENSG00000223282 ENSG00000223396 ENSG00000223401 ENSG00000223436 ENSG00000223475
ENSG00000223485 ENSG00000223508 ENSG00000223528 ENSG00000223559 ENSG00000223635 ENSG00000223669 ENSG00000223725 ENSG00000223734 ENSG00000223741 ENSG00000223745 ENSG00000223768 ENSG00000223841 ENSG00000223847 ENSG00000223869 ENSG00000223965 ENSG00000224007 ENSG00000224032 ENSG00000224043 ENSG00000224086 ENSG00000224093 ENSG00000224157 ENSG00000224162 ENSG00000224273 ENSG00000224302 ENSG00000224311
ENSG00000224358 ENSG00000224400 ENSG00000224407 ENSG00000224418 ENSG00000224436 ENSG00000224467 ENSG00000224505 ENSG00000224547 ENSG00000224553 ENSG00000224579 ENSG00000224614 ENSG00000224616 ENSG00000224647 ENSG00000224786 ENSG00000224807 ENSG00000224897 ENSG00000224916 ENSG00000224948 ENSG00000225063 ENSG00000225099 ENSG00000225118 ENSG00000225138 ENSG00000225167 ENSG00000225216 ENSG00000225253
ENSG00000225264 ENSG00000225329 ENSG00000225365 ENSG00000225401 ENSG00000225402 ENSG00000225407 ENSG00000225422 ENSG00000225506 ENSG00000225511 ENSG00000225513 ENSG00000225711 ENSG00000225720 ENSG00000225727 ENSG00000225755 ENSG00000225779 ENSG00000225806 ENSG00000225880 ENSG00000225904 ENSG00000225969 ENSG00000225979 ENSG00000226028 ENSG00000226041 ENSG00000226212 ENSG00000226314 ENSG00000226363
ENSG00000226386 ENSG00000226419 ENSG00000226435 ENSG00000226440 ENSG00000226468 ENSG00000226553 ENSG00000226557 ENSG00000226592 ENSG00000226641 ENSG00000226644 ENSG00000226664 ENSG00000226803 ENSG00000226822 ENSG00000226853 ENSG00000226856 ENSG00000226864 ENSG00000226886 ENSG00000227028 ENSG00000227036 ENSG00000227038 ENSG00000227078 ENSG00000227110 ENSG00000227175 ENSG00000227180 ENSG00000227398
ENSG00000227417 ENSG00000227486 ENSG00000227492 ENSG00000227508 ENSG00000227540 ENSG00000227589 ENSG00000227671 ENSG00000227706 ENSG00000227711 ENSG00000227713 ENSG00000227799 ENSG00000227813 ENSG00000227905 ENSG00000227925 ENSG00000228007 ENSG00000228015 ENSG00000228144 ENSG00000228154 ENSG00000228167 ENSG00000228175 ENSG00000228211 ENSG00000228236 ENSG00000228242 ENSG00000228261 ENSG00000228265
ENSG00000228274 ENSG00000228275 ENSG00000228285 ENSG00000228288 ENSG00000228291 ENSG00000228293 ENSG00000228327 ENSG00000228430 ENSG00000228432 ENSG00000228481 ENSG00000228504 ENSG00000228620 ENSG00000228624 ENSG00000228687 ENSG00000228737 ENSG00000228755 ENSG00000228817 ENSG00000228848 ENSG00000228917 ENSG00000228953 ENSG00000228956 ENSG00000228974 ENSG00000228979 ENSG00000229017 ENSG00000229023
ENSG00000229140 ENSG00000229186 ENSG00000229228 ENSG00000229282 ENSG00000229291 ENSG00000229386 ENSG00000229388 ENSG00000229550 ENSG00000229582 ENSG00000229647 ENSG00000229666 ENSG00000229694 ENSG00000229766 ENSG00000229782 ENSG00000229814 ENSG00000229827 ENSG00000229840 ENSG00000229862 ENSG00000229921 ENSG00000229931 ENSG00000229932 ENSG00000229947 ENSG00000229970 ENSG00000230021 ENSG00000230026
ENSG00000230067 ENSG00000230097 ENSG00000230124 ENSG00000230138 ENSG00000230155 ENSG00000230185 ENSG00000230280 ENSG00000230290 ENSG00000230337 ENSG00000230385 ENSG00000230400 ENSG00000230555 ENSG00000230562 ENSG00000230585 ENSG00000230611 ENSG00000230612 ENSG00000230617 ENSG00000230658 ENSG00000230690 ENSG00000230731 ENSG00000230820 ENSG00000230821 ENSG00000230910 ENSG00000230955 ENSG00000230980
ENSG00000231027 ENSG00000231113 ENSG00000231120 ENSG00000231150 ENSG00000231154 ENSG00000231158 ENSG00000231160 ENSG00000231170 ENSG00000231188 ENSG00000231265 ENSG00000231294 ENSG00000231304 ENSG00000231392 ENSG00000231398 ENSG00000231467 ENSG00000231471 ENSG00000231513 ENSG00000231547 ENSG00000231564 ENSG00000231668 ENSG00000231726 ENSG00000231739 ENSG00000231743 ENSG00000231793 ENSG00000231856
ENSG00000231909 ENSG00000231916 ENSG00000232065 ENSG00000232098 ENSG00000232101 ENSG00000232118 ENSG00000232200 ENSG00000232298 ENSG00000232305 ENSG00000232457 ENSG00000232504 ENSG00000232698 ENSG00000232713 ENSG00000232756 ENSG00000232786 ENSG00000232807 ENSG00000232857 ENSG00000232887 ENSG00000232896 ENSG00000232912 ENSG00000232915 ENSG00000232963 ENSG00000233038 ENSG00000233058 ENSG00000233099
ENSG00000233203 ENSG00000233236 ENSG00000233246 ENSG00000233255 ENSG00000233396 ENSG00000233410 ENSG00000233456 ENSG00000233483 ENSG00000233509 ENSG00000233529 ENSG00000233531 ENSG00000233576 ENSG00000233583 ENSG00000233594 ENSG00000233672 ENSG00000233673 ENSG00000233713 ENSG00000233730 ENSG00000233747 ENSG00000233797 ENSG00000233806 ENSG00000233825 ENSG00000233836 ENSG00000233952 ENSG00000233975
ENSG00000233990 ENSG00000234060 ENSG00000234177 ENSG00000234233 ENSG00000234336 ENSG00000234350 ENSG00000234494 ENSG00000234521 ENSG00000234663 ENSG00000234680 ENSG00000234685 ENSG00000234784 ENSG00000234962 ENSG00000234983 ENSG00000235021 ENSG00000235028 ENSG00000235042 ENSG00000235058 ENSG00000235084 ENSG00000235151 ENSG00000235189 ENSG00000235347 ENSG00000235351 ENSG00000235369 ENSG00000235494
ENSG00000235513 ENSG00000235534 ENSG00000235782 ENSG00000235786 ENSG00000235790 ENSG00000235818 ENSG00000235910 ENSG00000235924 ENSG00000235944 ENSG00000235945 ENSG00000235988 ENSG00000236008 ENSG00000236021 ENSG00000236153 ENSG00000236216 ENSG00000236269 ENSG00000236349 ENSG00000236382 ENSG00000236514 ENSG00000236519 ENSG00000236527 ENSG00000236550 ENSG00000236555 ENSG00000236677 ENSG00000236779
ENSG00000236790 ENSG00000236813 ENSG00000236894 ENSG00000236928 ENSG00000236939 ENSG00000236940 ENSG00000236953 ENSG00000237004 ENSG00000237021 ENSG00000237054 ENSG00000237073 ENSG00000237092 ENSG00000237126 ENSG00000237130 ENSG00000237138 ENSG00000237139 ENSG00000237242 ENSG00000237249 ENSG00000237263 ENSG00000237268 ENSG00000237298 ENSG00000237301 ENSG00000237352 ENSG00000237360 ENSG00000237361
ENSG00000237398 ENSG00000237439 ENSG00000237460 ENSG00000237499 ENSG00000237522 ENSG00000237525 ENSG00000237585 ENSG00000237620 ENSG00000237646 ENSG00000237786 ENSG00000237797 ENSG00000237945 ENSG00000237980 ENSG00000237990 ENSG00000238021 ENSG00000238045 ENSG00000238048 ENSG00000238058 ENSG00000238279 ENSG00000238290 ENSG00000239523 ENSG00000239539 ENSG00000239985 ENSG00000240033 ENSG00000240050
ENSG00000240216 ENSG00000240350 ENSG00000240535 ENSG00000240790 ENSG00000240875 ENSG00000241526 ENSG00000241641 ENSG00000241661 ENSG00000241690 ENSG00000241695 ENSG00000241990 ENSG00000242073 ENSG00000242147 ENSG00000242156 ENSG00000242242 ENSG00000242244 ENSG00000242337 ENSG00000242444 ENSG00000243193 ENSG00000243349 ENSG00000243453 ENSG00000243491 ENSG00000243494 ENSG00000243501 ENSG00000243538
ENSG00000243832 ENSG00000243864 ENSG00000244036 ENSG00000244061 ENSG00000244142 ENSG00000244153 ENSG00000244196 ENSG00000244239 ENSG00000244265 ENSG00000244301 ENSG00000244361 ENSG00000244422 ENSG00000244479 ENSG00000244513 ENSG00000244573 ENSG00000244619 ENSG00000244649 ENSG00000244743 ENSG00000244879 ENSG00000245059 ENSG00000245112 ENSG00000245281 ENSG00000245322 ENSG00000245330 ENSG00000245526
ENSG00000245552 ENSG00000245768 ENSG00000245904 ENSG00000245958 ENSG00000246203 ENSG00000246250 ENSG00000246263 ENSG00000246323 ENSG00000246560 ENSG00000246596 ENSG00000246627 ENSG00000246889 ENSG00000246898 ENSG00000247199 ENSG00000247317 ENSG00000247324 ENSG00000247735 ENSG00000247844 ENSG00000247872 ENSG00000248015 ENSG00000248092 ENSG00000248101 ENSG00000248117 ENSG00000248184 ENSG00000248227
ENSG00000248275 ENSG00000248444 ENSG00000248503 ENSG00000248538 ENSG00000248578 ENSG00000248587 ENSG00000248660 ENSG00000248682 ENSG00000248803 ENSG00000248873 ENSG00000248925 ENSG00000248986 ENSG00000248996 ENSG00000249085 ENSG00000249096 ENSG00000249141 ENSG00000249157 ENSG00000249183 ENSG00000249189 ENSG00000249238 ENSG00000249240 ENSG00000249249 ENSG00000249253 ENSG00000249307 ENSG00000249311
ENSG00000249334 ENSG00000249406 ENSG00000249412 ENSG00000249421 ENSG00000249465 ENSG00000249590 ENSG00000249650 ENSG00000249669 ENSG00000249673 ENSG00000249740 ENSG00000249741 ENSG00000249743 ENSG00000249773 ENSG00000249786 ENSG00000249819 ENSG00000249834 ENSG00000249881 ENSG00000250061 ENSG00000250091 ENSG00000250115 ENSG00000250129 ENSG00000250159 ENSG00000250169 ENSG00000250250 ENSG00000250299
ENSG00000250325 ENSG00000250362 ENSG00000250400 ENSG00000250508 ENSG00000250519 ENSG00000250522 ENSG00000250600 ENSG00000250634 ENSG00000250644 ENSG00000250646 ENSG00000250662 ENSG00000250666 ENSG00000250725 ENSG00000250727 ENSG00000250756 ENSG00000250762 ENSG00000250906 ENSG00000250921 ENSG00000250929 ENSG00000250938 ENSG00000250961 ENSG00000250966 ENSG00000250986 ENSG00000251001 ENSG00000251003
ENSG00000251099 ENSG00000251111 ENSG00000251131 ENSG00000251161 ENSG00000251182 ENSG00000251196 ENSG00000251298 ENSG00000251301 ENSG00000251431 ENSG00000251445 ENSG00000251482 ENSG00000251619 ENSG00000251670 ENSG00000251682 ENSG00000251967 ENSG00000252011 ENSG00000252139 ENSG00000252211 ENSG00000252410 ENSG00000252425 ENSG00000252824 ENSG00000252839 ENSG00000252888 ENSG00000253111 ENSG00000253186
ENSG00000253216 ENSG00000253264 ENSG00000253266 ENSG00000253394 ENSG00000253395 ENSG00000253541 ENSG00000253549 ENSG00000253552 ENSG00000253553 ENSG00000253582 ENSG00000253617 ENSG00000253618 ENSG00000253623 ENSG00000253630 ENSG00000253633 ENSG00000253654 ENSG00000253669 ENSG00000253698 ENSG00000253720 ENSG00000253785 ENSG00000253813 ENSG00000253885 ENSG00000253929 ENSG00000253981 ENSG00000253997
ENSG00000254010 ENSG00000254027 ENSG00000254065 ENSG00000254105 ENSG00000254151 ENSG00000254192 ENSG00000254240 ENSG00000254314 ENSG00000254348 ENSG00000254406 ENSG00000254454 ENSG00000254483 ENSG00000254536 ENSG00000254554 ENSG00000254601 ENSG00000254635 ENSG00000254687 ENSG00000254692 ENSG00000254732 ENSG00000254762 ENSG00000254779 ENSG00000254780 ENSG00000254791 ENSG00000254819 ENSG00000254854
ENSG00000254860 ENSG00000254887 ENSG00000254914 ENSG00000254974 ENSG00000254979 ENSG00000255054 ENSG00000255063 ENSG00000255073 ENSG00000255104 ENSG00000255144 ENSG00000255145 ENSG00000255198 ENSG00000255236 ENSG00000255254 ENSG00000255292 ENSG00000255300 ENSG00000255326 ENSG00000255418 ENSG00000255469 ENSG00000255471 ENSG00000255508 ENSG00000255513 ENSG00000255517 ENSG00000255518 ENSG00000255519
ENSG00000255530 ENSG00000255568 ENSG00000255663 ENSG00000255730 ENSG00000255760 ENSG00000255872 ENSG00000255921 ENSG00000255968 ENSG00000255972 ENSG00000256028 ENSG00000256083 ENSG00000256171 ENSG00000256206 ENSG00000256311 ENSG00000256346 ENSG00000256350 ENSG00000256372 ENSG00000256379 ENSG00000256407 ENSG00000256482 ENSG00000256500 ENSG00000256591 ENSG00000256594 ENSG00000256640 ENSG00000256950
ENSG00000256966 ENSG00000256982 ENSG00000257065 ENSG00000257125 ENSG00000257135 ENSG00000257155 ENSG00000257221 ENSG00000257252 ENSG00000257303 ENSG00000257341 ENSG00000257379 ENSG00000257433 ENSG00000257477 ENSG00000257489 ENSG00000257582 ENSG00000257643 ENSG00000257800 ENSG00000257808 ENSG00000257818 ENSG00000257839 ENSG00000257878 ENSG00000257953 ENSG00000257985 ENSG00000258010 ENSG00000258017
ENSG00000258051 ENSG00000258073 ENSG00000258082 ENSG00000258101 ENSG00000258168 ENSG00000258186 ENSG00000258224 ENSG00000258230 ENSG00000258256 ENSG00000258271 ENSG00000258285 ENSG00000258304 ENSG00000258311 ENSG00000258332 ENSG00000258375 ENSG00000258380 ENSG00000258384 ENSG00000258404 ENSG00000258411 ENSG00000258457 ENSG00000258476 ENSG00000258503 ENSG00000258531 ENSG00000258539 ENSG00000258541
ENSG00000258569 ENSG00000258620 ENSG00000258623 ENSG00000258633 ENSG00000258638 ENSG00000258653 ENSG00000258656 ENSG00000258658 ENSG00000258674 ENSG00000258677 ENSG00000258680 ENSG00000258754 ENSG00000258778 ENSG00000258790 ENSG00000258830 ENSG00000258941 ENSG00000258957 ENSG00000258982 ENSG00000259003 ENSG00000259053 ENSG00000259054 ENSG00000259066 ENSG00000259080 ENSG00000259096 ENSG00000259100
ENSG00000259130 ENSG00000259132 ENSG00000259164 ENSG00000259205 ENSG00000259228 ENSG00000259229 ENSG00000259231 ENSG00000259251 ENSG00000259257 ENSG00000259270 ENSG00000259273 ENSG00000259316 ENSG00000259337 ENSG00000259347 ENSG00000259348 ENSG00000259349 ENSG00000259353 ENSG00000259354 ENSG00000259375 ENSG00000259424 ENSG00000259430 ENSG00000259467 ENSG00000259489 ENSG00000259496 ENSG00000259522
ENSG00000259595 ENSG00000259632 ENSG00000259641 ENSG00000259675 ENSG00000259687 ENSG00000259709 ENSG00000259712 ENSG00000259717 ENSG00000259753 ENSG00000259755 ENSG00000259788 ENSG00000259821 ENSG00000259826 ENSG00000259843 ENSG00000259863 ENSG00000259943 ENSG00000259953 ENSG00000259984 ENSG00000260005 ENSG00000260007 ENSG00000260012 ENSG00000260018 ENSG00000260093 ENSG00000260101 ENSG00000260103
ENSG00000260148 ENSG00000260156 ENSG00000260173 ENSG00000260213 ENSG00000260233 ENSG00000260249 ENSG00000260281 ENSG00000260342 ENSG00000260404 ENSG00000260430 ENSG00000260475 ENSG00000260479 ENSG00000260498 ENSG00000260519 ENSG00000260537 ENSG00000260565 ENSG00000260572 ENSG00000260608 ENSG00000260641 ENSG00000260657 ENSG00000260664 ENSG00000260669 ENSG00000260714 ENSG00000260729 ENSG00000260774
ENSG00000260778 ENSG00000260803 ENSG00000260806 ENSG00000260861 ENSG00000260927 ENSG00000260992 ENSG00000261039 ENSG00000261054 ENSG00000261067 ENSG00000261092 ENSG00000261202 ENSG00000261220 ENSG00000261242 ENSG00000261369 ENSG00000261423 ENSG00000261424 ENSG00000261437 ENSG00000261457 ENSG00000261459 ENSG00000261471 ENSG00000261472 ENSG00000261485 ENSG00000261553 ENSG00000261727 ENSG00000261884
ENSG00000261886 ENSG00000262001 ENSG00000262271 ENSG00000262583 ENSG00000262633 ENSG00000262651 ENSG00000262660 ENSG00000262879 ENSG00000262962 ENSG00000263020 ENSG00000263146 ENSG00000263293 ENSG00000263627 ENSG00000263709 ENSG00000263798 ENSG00000263809 ENSG00000263884 ENSG00000263917 ENSG00000263963 ENSG00000264000 ENSG00000264031 ENSG00000264116 ENSG00000264187 ENSG00000264545 ENSG00000264630
ENSG00000264659 ENSG00000264668 ENSG00000264772 ENSG00000264845 ENSG00000264920 ENSG00000265008 ENSG00000265257 ENSG00000265293 ENSG00000265342 ENSG00000265798 ENSG00000265799 ENSG00000265888 ENSG00000265907 ENSG00000266155 ENSG00000266501 ENSG00000266604 ENSG00000266718 ENSG00000266904 ENSG00000266907 ENSG00000266929 ENSG00000266950 ENSG00000266955 ENSG00000266969 ENSG00000267001 ENSG00000267002
ENSG00000267022 ENSG00000267059 ENSG00000267110 ENSG00000267120 ENSG00000267121 ENSG00000267140 ENSG00000267144 ENSG00000267174 ENSG00000267179 ENSG00000267191 ENSG00000267239 ENSG00000267265 ENSG00000267268 ENSG00000267278 ENSG00000267280 ENSG00000267287 ENSG00000267299 ENSG00000267314 ENSG00000267319 ENSG00000267322 ENSG00000267334 ENSG00000267375 ENSG00000267376 ENSG00000267385 ENSG00000267396
ENSG00000267422 ENSG00000267433 ENSG00000267452 ENSG00000267519 ENSG00000267532 ENSG00000267583 ENSG00000267598 ENSG00000267618 ENSG00000267640 ENSG00000267653 ENSG00000267699 ENSG00000267717 ENSG00000267737 ENSG00000267740 ENSG00000267751 ENSG00000267764 ENSG00000267858 ENSG00000267905 ENSG00000267986 ENSG00000267990 ENSG00000268061 ENSG00000268133 ENSG00000268157 ENSG00000268173 ENSG00000268186
